Organism: Sus scrofa
Source: Gene Ontology annotations
Aspect: biological process
Evidence codes: IEA electronic annotation

Genes annotated directly (2):
- DLL1 (delta like canonical Notch ligand 1): involved in, IEA
- GDF3 (growth differentiation factor 3): involved in, IEA

Further genes annotated to more specific terms (2):
EXTL3 SHOC2

GO term: negative regulation of epidermal cell differentiation
Any process that stops, prevents, or reduces the frequency, rate or extent of epidermal cell differentiation.
Identifier: GO:0045605
Synonyms: down regulation of epidermal cell differentiation; down-regulation of epidermal cell differentiation; downregulation of epidermal cell differentiation
Parent terms: is a negative regulation of epithelial cell differentiation; is a regulation of epidermal cell differentiation; is a negative regulation of epidermis development
Regulates: negatively regulates epidermal cell differentiation
Child terms with annotated genes: negative regulation of keratinocyte differentiation (2)
